Organism: Homo sapiens
Source: miEAA, NPInter mature

microRNAs (10):
hsa-miR-1271-5p, hsa-miR-181c-3p, hsa-miR-182-3p, hsa-miR-1912-3p, hsa-miR-30b-3p, hsa-miR-3191-3p, hsa-miR-330-3p, hsa-miR-488-3p, hsa-miR-760, hsa-miR-96-3p

microRNA set: HBEGF
